MMP19
Homo sapiens, Harmonizome dataset Pathway Commons Protein-Protein Interactions

matrix metallopeptidase 19. This gene encodes a member of a family of proteins that are involved in the breakdown of extracellular matrix in normal physiological processes, such as embryonic development, reproduction, and tissue remodeling, as well as in disease processes, such as arthritis and metastasis. The encoded protein is secreted as an inactive proprotein, which is activated upon cleavage by extracellular proteases. Alternative splicing results in multiple transcript variants for this gene. [provided by RefSeq, Jan 2013] (NCBI Entrez Gene Database, 4327)

Link: http://www.ncbi.nlm.nih.gov/gene/4327
Set type: interacting protein
Association: protein-protein associations from low-throughput or high-throughput protein-protein interaction data
Measurement: association by data aggregation

Genes (8):
ACAN BCAN CDH1 CDH3 LAMA3 LAMB3 LAMC2 NID1
